# Adipose-L2-hEndoS3

Organism: Homo sapiens
Source: Enrichr library Azimuth 2023
Set type: marker genes of a cell type
Resource: https://azimuth.hubmapconsortium.org/

Genes (9):
ADGRL4, DACH1, EMCN, FLT1, LDB2, LIFR, NR5A2, RUNDC3B, TPO
